Organism: Mus musculus
Source: miEAA, miRTarBase mature

microRNAs (17):
mmu-miR-1187, mmu-miR-1198-5p, mmu-miR-297a-5p, mmu-miR-297b-5p, mmu-miR-297c-5p, mmu-miR-329-3p, mmu-miR-362-3p, mmu-miR-466a-5p, mmu-miR-466d-5p, mmu-miR-466e-5p, mmu-miR-466i-3p, mmu-miR-466i-5p, mmu-miR-466k, mmu-miR-466l-5p, mmu-miR-466p-5p, mmu-miR-511-3p, mmu-miR-669d-5p

microRNA set: Aplnr
